Kinase: CDK1 (cyclin dependent kinase 1)
Species: Homo sapiens
Database: KEA3, PhosphoNetworks.rawKSI library
Content: substrates found on protein microarrays (PhosphoNetworks)

Substrates (63):
- ABI2 (abl interactor 2)
- ACTL6B (actin like 6B)
- ANKS1A (ankyrin repeat and sterile alpha motif domain containing 1A)
- ASAP3 (ArfGAP with SH3 domain, ankyrin repeat and PH domain 3)
- BFAR (bifunctional apoptosis regulator)
- BLK (BLK proto-oncogene, Src family tyrosine kinase)
- CDK20 (cyclin dependent kinase 20)
- CERK (ceramide kinase)
- CSRP3 (cysteine and glycine rich protein 3)
- DDX53 (DEAD-box helicase 53)
- EIF4B (eukaryotic translation initiation factor 4B)
- EPHA3 (EPH receptor A3)
- EXOSC7 (exosome component 7)
- EZH1 (enhancer of zeste 1 polycomb repressive complex 2 subunit)
- FOSB (FosB proto-oncogene, AP-1 transcription factor subunit)
- GEMIN7 (gem nuclear organelle associated protein 7)
- GOLGA5 (golgin A5)
- GPBP1L1 (GC-rich promoter binding protein 1 like 1)
- GPRASP3 (G protein-coupled receptor associated sorting protein family member 3)
- GRK5 (G protein-coupled receptor kinase 5)
- H1-0 (H1.0 linker histone)
- HIRIP3 (HIRA interacting protein 3)
- ID3 (inhibitor of DNA binding 3)
- KLHDC4 (kelch domain containing 4)
- KRR1 (KRR1 small subunit processome component)
- LIG1 (DNA ligase 1)
- LZTFL1 (leucine zipper transcription factor like 1)
- MAP4K2 (mitogen-activated protein kinase kinase kinase kinase 2)
- MLX (MAX dimerization protein MLX)
- MXI1 (MAX interactor 1, dimerization protein)
- MYF6 (myogenic factor 6)
- NEUROD1 (neuronal differentiation 1)
- NFATC4 (nuclear factor of activated T cells 4)
- NOL7 (nucleolar protein 7)
- NUP133 (nucleoporin 133)
- PAGE4 (PAGE family member 4)
- PGM1 (phosphoglucomutase 1)
- PHAX (phosphorylated adaptor for RNA export)
- PRICKLE3 (prickle planar cell polarity protein 3)
- PRKAA1 (protein kinase AMP-activated catalytic subunit alpha 1)
- PRKAR1A (protein kinase cAMP-dependent type I regulatory subunit alpha)
- PRKX (protein kinase cAMP-dependent X-linked catalytic subunit)
- RAD51D (RAD51 paralog D)
- RAG2 (recombination activating 2)
- RBM17 (RNA binding motif protein 17)
- RPA2 (replication protein A2)
- RSBN1 (round spermatid basic protein 1)
- RXRG (retinoid X receptor gamma)
- SFMBT1 (Scm like with four mbt domains 1)
- SKAP1 (src kinase associated phosphoprotein 1)
- TBC1D10B (TBC1 domain family member 10B)
- TERF2IP (TERF2 interacting protein)
- TOE1 (target of EGR1, exonuclease)
- TRIM24 (tripartite motif containing 24)
- UBXN1 (UBX domain protein 1)
- WDR45B (WD repeat domain 45B)
- WWTR1 (WW domain containing transcription regulator 1)
- ZAP70 (zeta chain of T cell receptor associated protein kinase 70)
- ZC3H7A (zinc finger CCCH-type containing 7A)
- ZHX1 (zinc fingers and homeoboxes 1)
- ZNF223 (zinc finger protein 223)
- ZNF485 (zinc finger protein 485)
- ZYX (zyxin)
